# C3orf31

Organism: Homo sapiens
Source: Enrichr library BioPlex 2017
Set type: proteins that physically interact with the named protein or belong to its complex
Resource: http://bioplex.hms.harvard.edu/

Genes (10):
- LAMP2 (lysosome associated membrane protein 2)
- TNFSF8 (TNF superfamily member 8)
- APBA3 (amyloid beta precursor protein binding family A member 3)
- APBB1 (amyloid beta precursor protein binding family B member 1)
- SLC15A1 (solute carrier family 15 member 1)
- FAM174A (family with sequence similarity 174 member A)
- LAMP3 (lysosome associated membrane protein 3)
- LPAR4 (lysophosphatidic acid receptor 4)
- CD70 (CD70 molecule)
- SLC2A12 (solute carrier family 2 member 12)
